Organism: Homo sapiens
Source: miEAA, SM2miR mature

microRNAs (7):
hsa-miR-411-5p, hsa-miR-659-3p, hsa-miR-15a-5p, hsa-miR-20b-5p, hsa-miR-181c-5p, hsa-miR-510-5p, hsa-miR-126-3p

microRNA set: Calcitriol
